Pathway: Nimodipine Action Pathway
Species: Rattus norvegicus
Database: PathWhiz, Enrichment Map gene sets
Identifier: PW000395
Note: members projected from human orthologs

Genes (39):
Hcn4 Cacna1g Kcnj8 Atp1a3 Kcnd3 Kcne1 Snta1 Abcc9 Abcc8 Slc8a1 Cacna1h Atp1b1 Kcna5 Fxyd2 Chrm2 Dlg1 Kcnj11 Cacna2d2 Kcnj4 Atp1a4 Kcnk1 Atp1a2 Kcnj2 Kcnh2 Sntb1
Scn5a Cacnb1 Tpm2 Adrb1 Atp1a1 Prkaca Kcnq1 Atp1b3 Cacna1c Kcnj5 Kcnj3 Atp2a2 Atp1b2 Kcne2
